# Embolic stroke

Organism: Homo sapiens
Source: DisGeNET, all sources
Class: Disease or Syndrome

Score below 0.1, mostly text-mined (13):
- C20orf181 (chromosome 20 putative open reading frame 181)
- F10 (coagulation factor X)
- CXCL2 (C-X-C motif chemokine ligand 2)
- IL4 (interleukin 4)
- ORM1 (orosomucoid 1)
- PDE4D (phosphodiesterase 4D)
- PIK3CG (phosphatidylinositol-4,5-bisphosphate 3-kinase catalytic subunit gamma)
- PLAT (plasminogen activator, tissue type)
- PROC (protein C, inactivator of coagulation factors Va and VIIIa)
- SELP (selectin P)
- TMSB4X (thymosin beta 4 X-linked)
- SLC25A14 (solute carrier family 25 member 14)
- MIR20A (microRNA 20a)

UMLS: C0262469
